# wing disc morphogenesis (GO:0007472)

Organism: Drosophila melanogaster
Source: FlyEnrichr library GO Biological Process 2018
Set type: genes annotated to a Gene Ontology biological process

Genes (133):
- alph (alphabet)
- aos (argos)
- ap (apterous)
- ara (araucan)
- arm (armadillo)
- ash2 (absent, small, or homeotic discs 2)
- ast (asteroid)
- babo (baboon)
- bi (bifid)
- brk (brinker)
- bs (blistered)
- Bx (Beadex)
- by (blistery)
- Cbl (Cbl proto-oncogene)
- cbt (cabut)
- cg (combgap)
- CG31406 (uncharacterized protein)
- Chd1 (Chromodomain-helicase-DNA-binding protein 1)
- Chi (Chip)
- cnk (connector enhancer of ksr)
- cos (costa)
- crol (crooked legs)
- CSN8 (COP9 signalosome subunit 8)
- ctp (cut up)
- Cul3 (Cullin 3)
- cv-2 (crossveinless 2)
- Dad (Daughters against dpp)
- dally (division abnormally delayed)
- disco-r (disco-related)
- Delta (delta)
- Dok (Downstream of kinase)
- dpp (decapentaplegic)
- Dr (Drop)
- Drak (Death-associated protein kinase related)
- drk (downstream of receptor kinase)
- ds (dachsous)
- Duox (Dual oxidase)
- dve (defective proventriculus)
- dy (dusky)
- EcR (Ecdysone receptor)
- ed (echinoid)
- Egfr (Epidermal growth factor receptor)
- emc (extra macrochaetae)
- fbl (fumble)
- Fhos (Formin homology 2 domain containing)
- flw (flapwing)
- fng (fringe)
- fog (folded gastrulation)
- frc (fringe connection)
- fry (furry)
- ft (fat)
- fw (furrowed)
- Galphas (G protein alpha subunit s)
- Gclc (Glutamate-cysteine ligase catalytic subunit)
- Grasp65 (Grasp65)
- gus (gustavus)
- Hs3st-B (Heparan sulfate 3-O sulfotransferase-B)
- hth (homothorax)
- if (inflated)
- jumu (jumeau)
- kis (kismet)
- kn (knot)
- ksr (kinase suppressor of ras)
- l(2)gd1 (lethal (2) giant discs 1)
- lft (lowfat)
- ltl (larval translucida)
- m (miniature)
- Mad (Mothers against dpp)
- mam (mastermind)
- Med (Medea)
- mew (multiple edematous wings)
- mirr (mirror)
- Mrtf (Myocardin-related transcription factor)
- msk (moleskin)
- mthl1 (methuselah-like 1)
- mwh (multiple wing hairs)
- MYPT-75D (Myosin phosphatase targeting subunit 75D)
- N (Notch)
- neur (neuralized)
- nmo (nemo)
- osa (osa)
- p38b (p38b MAP kinase)
- pan (pangolin)
- pcm (pacman)
- Pcyt1 (Phosphocholine cytidylyltransferase 1)
- PDZ-GEF (PDZ domain-containing guanine nucleotide exchange factor)
- Pka-C1 (Protein kinase, cAMP-dependent, catalytic subunit 1)
- Pka-C3 (Protein kinase, cAMP-dependent, catalytic subunit 3)
- Pkn (Protein kinase N)
- pnt (pointed)
- Poxn (Pox neuro)
- Ppat-Dpck (Bifunctional Phosphopantetheine adenylyltransferase - Dephospho-CoA kinase)
- Ppcs (Phosphopantothenoylcysteine synthetase)
- psq (pipsqueak)
- ptc (patched)
- pygo (pygopus)
- Raf (Raf oncogene)
- Ras85D (Ras oncogene at 85D)
- RasGAP1 (Ras GTPase activating protein 1)
- rho (rhomboid)
- rl (rolled)
- S (Star)
- sax (saxophone)
- sbb (scribbler)
- scaf (scarface)
- scrib (scribble)
- sd (scalloped)
- Ser (Serrate)
- shn (schnurri)
- SMC3 (Structural maintenance of chromosomes 3)
- Smox (Smad on X)
- Socs36E (Suppressor of cytokine signaling at 36E)
- spdi (split discs)
- spi (spitz)
- Src42A (Src oncogene at 42A)
- Stat92E (Signal-transducer and activator of transcription protein at 92E)
- Stim (Stromal interaction molecule)
- svr (silver)
- Tak1 (TGF-beta activated kinase 1)
- Tap42 (Two A-associated protein of 42kDa)
- Timp (Tissue inhibitor of metalloproteases)
- tkv (thickveins)
- tnc (tenectin)
- trc (tricornered)
- Trl (Trithorax-like)
- tsh (teashirt)
- unk (unkempt)
- vg (vestigial)
- vn (vein)
- wg (wingless)
- wls (wntless)
- wmd (wing morphogenesis defect)
- zfh2 (Zn finger homeodomain 2)
